Organism: Mus musculus
Source: Rat Genome Database disease ontology annotations
Evidence codes: IAGP association of genotype and phenotype; ISO sequence orthology

Genes annotated directly (1):
- Odad4 (outer dynein arm complex subunit 4): IAGP from MouseDO; ISO from OMIM; ISO from ClinVar PMID:25741868

Disease: primary ciliary dyskinesia 35
A primary ciliary dyskinesia that is characterized by autosomal recessive inheritance with absent outer dynein arms, immotile cilia, variable occurence of laterality defects and recurrent upper and lower respiratory infections and has material basis in homozygous mutation in the TTC25 gene on chromosome 17q21.
Identifier: DOID:0110620
Synonyms: CILD35; ODAD4-RELATED CONDITION; primary ciliary dyskinesia 35 with or without situs inversus
Parent terms: is a primary ciliary dyskinesia
